Gene set: basolateral amygdaloid nucleus, anterior part
Species: Mus musculus
Database: Enrichr library Allen Brain Atlas
Set type: genes expressed above or below the brain average in a brain structure
Resource: http://www.brain-map.org/

Up-regulated or higher (301):
A1cf, Aacs, Abca3, Abca8b, Abhd14b, Abhd16a, Aco1, Acp1, Adam10, Adgra2, Aff3, Alkbh8, Ankfn1, Ap2m1, Ap3s1, Aph1b, Apom, Aqp11, Armc8, Ascc2, Ash1l, Atp6v1a, B4galt3, B4galt6, Bbs7,
Bcl2l2, Bcl3, Bdkrb2, Blcap, Bmp3, Bmp4, Bop1, Brd7, C17ORF49, C1ORF86, C2ORF73, Cacna1b, Camk2d, Cask, Cbr1, Ccar1, Ccdc148, Cdc34, Cdh4, Cenpt, Cep55, Cfap68, Chchd6, Clspn, Cnga2,
Cnot1, Cntn1, Commd4, Cpt1c, Creb3, Csf3r, Cxcl2, Cyb5b, Dab2ip, Diablo, Dmtf1, Dnaja1, Dnajc24, Doc2b, Dr1, Edar, Edf1, Edn3, Eef1e1, Eefsec, Efhd2, Efna1, Eid3, Eif2ak3, Eif2b2,
Eif2b4, Entpd6, Epha3, Epm2a, Epn2, Esrp1, Ess2, Etnk2, Exd1, Exosc2, Fam110c, Fam162a, Fbf1, Fbxl6, Fbxo46, Fem1a, Fgd3, Fndc4, Fstl3, Gabra2, Gabra3, Galk2, Gdf5, Glo1, Glod4,
Glt8d1, Gmip, Gnpat, Golga7, Gpr68, Grm8, Gtf2h2, Hace1, Hdac4, Heatr1, Hif1a, Hinfp, Hip1, Hpgds, Ikbkb, Ilf2, Ilkap, Itgbl1, Kcng1, Kcnv2, Kctd18, Kctd4, Kctd6, Kif23, Klhl26,
L2hgdh, Lag3, Lamb3, Lancl2, Larp1, Lcmt1, Lim2, Lime1, Lmo7, Lpar3, Lpcat3, Lsm12, Ltn1, Lxn, Lypd1, Macrod2, Man1a, Mapk9, Mapkapk2, Mbtd1, Mc2r, Meaf6, Med23, Mef2b, Megf8,
Meig1, Hgf, Metrnl, Mindy4, Mios, MORC2, Mpdu1, Mrpl27, Mrps31, Myh14, Nanos2, Necab1, Nectin4, Neo1, Nfu1, Nfyb, Niban1, Nkain2, Nmur1, Noc2l, Nol12, Nr2f1, Nras, Nucb2, Nudcd3,
Obi1, Odad3, Oprk1, Otof, Otulinl, Paox, Parp14, Pars2, Pcdhga4, Pcf11, Pcsk9, Pde9a, Pex5, Pfkl, Plaur, Plekhf2, Plscr3, Podnl1, Polr2k, Ppp1r9b, Prelid3b, Prkci, Prr3, Ptdss2, Ptprc,
Ptrh2, Ptx3, Pyy, Qtrt1, Rars1, Rbm45, Rcsd1, Rest, Rhbdd1, Riok3, Rnase6, Rnd3, Ropn1l, Ror1, Rph3al, Rps6ka2, Rps6ka5, Rpusd1, Runx3, Rybp, Saa1, Sack1g, Sbsn, Scml4, Scn11a,
Scyl1, Sec16a, Sfmbt1, Sh3bp1, Shmt1, Sidt1, Slc17a4, Slc25a22, Slc25a44, Slc26a2, Slc30a7, Slc35a4, Slc35f5, Sat2, Slc39a11, Slc44a2, Slc68a1, Slitrk5, Smyd3, Snrnp27, Snx12, Sox8, Spg11, Add1, Ssr3,
St14, Stub1, Taf1a, Taf9, Tarm1, Tceal5, Tcf3, TCTE3, Tekt4, Tent5a, Tfpt, Thap2, Thbs3, Thoc3, Timm22, Tmed1, Tmem11, Tmem138, Tmem214, Tmem35a, Tmem9, Tnc, Tnr, Top3b, Traf1,
Trappc6b, Trpc4ap, Trpt1, Txndc9, Ube2a, Ube2q1, Ulbp1, Usp10, Utp4, Vkorc1l1, Vps4a, Vps53, Wnt16, Wt1, Wtip, Wwox, Xpo7, Yap1, Yju2, Yme1l1, Zcchc3, Zdhhc5, Zfp346, Zfp706, Zfp830,
ZNF395

Down-regulated or lower (300):
Enpep, Pptc7, Rab38, Mael, Adgrf5, Prom2, Hus1, Scrn2, Tm9sf4, Rab33a, Mul1, Psmg2, Cfl2, C6ORF120, Fermt3, Aifm1, Rnf128, Dse, Ntaq1, Grhpr, Cog8, D2hgdh, Tchp, Glra4, CYP2C18,
Caprin2, Agtrap, Ggct, Ltc4s, Cryba4, Map7d3, Rttn, G6pdx, Scrt2, Klhl12, Sdsl, Gpr87, Mxd3, Stard9, Ube2u, Vsig10l, Ints4, Mboat1, Ubxn2a, St18, Hacl1, Kif6, Akap12, Crygn, Zbtb12,
Or52b4, Actr5, Rasip1, Slc67a2, Stk24, Sh2d4a, Pip4p2, Kcnh8, Smarcd2, Krtcap3, Vsig10, Ostn, Pdcl2, Rnf8, Tpra1, Scgn, Dnajc5b, Anxa5, Nfatc1, Krt32, Tmem185b, Fancc, Ccdc120, Smc1a, Papolb,
Tektl1, Uap1l1, KIAA2018, Ibsp, Pdcd2l, Acrv1, Bsnd, Zscan5b, Iqcf1, S100a1, Tstd2, Zfp579, Pus7l, ZNF267, SERPINB1, Scn1a, Vwce, Eif5b, Pcbd1, Pmp22, Cdr2, Cyb5d1, Snx19, Mrps11, Tnip3,
Nme8, Stambpl1, Klk6, Fkbp7, Trim68, Hoxa10, Cst8, Crebzf, Fam170b, Yipf7, C9ORF69, Pld5, Dek, Tnfsf13b, Ddx11, Ppy, Padi2, Snx4, Dact1, Pilra, Taf9b, Il17rb, Slc34a1, Spice1, Pias3,
Prdx1, Kdm4d, Acyp1, Fkbp9, Myh13, Plaat1, Anxa4, C1qtnf3, Sclt1, Odad4, Pex13, Mrpl24, Jarid2, Pigx, Arhgef10l, Or13a1, Rbm27, Relb, Mrgprx1, Samd10, SERHL2, Nhlrc3, Tjp3, Nup54, Vwa5a,
Irf7, Kcnk1, Cfh, Urod, Ahcyl2, Rps17, Rab20, C15ORF26, ZNF804B, Hepacam, Tspan8, Lrrtm2, Snupn, Ctif, Cebpg, Lrrc3c, Kcnip4, Mkrn2, Oxa1l, Cldn7, Slc25a15, Chtf18, Psenen, Myo1a, Ttf2,
C11ORF94, Msi1, Mapk12, Fbxo36, Hspg2, Uts2, Cd14, Zcrb1, Fbxw10, Col11a2, Sorbs3, Sgcg, Pym1, C14ORF80, Acsm4, OR3A3, Mob3b, Pigw, Mgp, Reg3g, Selenbp1, Pphln1, Mkrn3, Utf1, Nbas,
Zswim5, Zfp276, Sox15, CYP2C9, Mier1, Lamtor3, Anxa1, Stk33, Adgre5, Hadhb, Nus1, Cox7b, Magea10, Ctnnal1, Fabp12, Lrrn4, Wnt2b, Myf5, Hepacam2, Pla2r1, Cldn12, Chpf, Il12rb1, Rgs9bp, Pak4,
Tdrd1, Cdc42bpg, Sfr1, Commd2, Stk36, Umodl1, Gp2, Serpinb7, Gpr183, Pik3c2g, Dcdc5, Pappa2, Apol6, Prpsap2, Ppp1r14d, Krt81, Cdc26, Fam163a, Zan, Itga3, Cavin4, Hormad1, Casp9, Pik3cg, Tent5b,
Musk, ZNF567, ZNF251, Mif4gd, Tubb1, Aldh9a1, Slc12a3, C20ORF196, Crybb2, Tnnt2, Zfp24, Ing5, Cdk2ap2, ZNF444, Tpcn2, Ttpa, Nrf1, Pcolce, Cdr2l, Pir, Tsc22d3, Hat1, Glb1l, Serpind1, Tcf7l1,
Lrrc8c, Carns1, Tmem169, Psmb9, Vasp, Ms4a7, Ppp4c, Or1j1, C2ORF61, Zfp30, Fam78b, Golgb1, Grm6, Slc39a2, Kcng4, Clcnkb, Dnajc25, Mrgpre, Ptgfr, Tst, Epyc, Avil, Insl6, Krt84, Or10q1
